# NONHSAG008414

Organism: Homo sapiens
Source: miEAA, NPInter mature

microRNAs (3):
- hsa-miR-486-3p
- hsa-miR-329-3p
- hsa-miR-154-3p
